Organism: Homo sapiens
Source: Human Phenotype Ontology gene annotations

Genes with this phenotype in their diseases (2):
- FTL (ferritin light chain): Genetic hyperferritinemia without iron overload (ORPHA:254704)
- PIGA (phosphatidylinositol glycan anchor biosynthesis class A): multiple congenital anomalies-hypotonia-seizures syndrome 2 (OMIM:300868, 1/1)

Genes in whose patients this phenotype was looked for and not seen (3):
- FTL : hereditary hyperferritinemia with congenital cataracts (OMIM:600886, 0/8)
- FTH1 : neurodegeneration with brain iron accumulation 9 (OMIM:620669, 0/5)
- STAB1 (stabilin 1): isolated hyperferritinemia (OMIM:620729, 0/12)

Further genes annotated to more specific terms (20):
- BCS1L (BCS1 ubiquinol-cytochrome c reductase complex chaperone)
- BMP2 (bone morphogenetic protein 2)
- CARD9 (caspase recruitment domain family member 9)
- COL7A1 (collagen type VII alpha 1 chain)
- CP (ceruloplasmin)
- FOXP1 (forkhead box P1)
- FTH1 (ferritin heavy chain 1)
- HAMP (hepcidin antimicrobial peptide)
- HFE (homeostatic iron regulator)
- HJV (hemojuvelin BMP co-receptor)
- KIF23 (kinesin family member 23)
- PKLR (pyruvate kinase L/R)
- RACGAP1 (Rac GTPase activating protein 1)
- SKIC2 (SKI2 subunit of superkiller complex)
- SKIC3 (SKI3 subunit of superkiller complex)
- SLC11A2 (solute carrier family 11 member 2)
- STEAP3 (STEAP3 metalloreductase)
- TFR2 (transferrin receptor 2)
- TMPRSS6 (transmembrane serine protease 6)
- TRNT1 (tRNA nucleotidyl transferase 1)

Phenotype: Abnormal circulating iron concentration
The concentration of iron in the blood circulation is outside the limits of normal.
Identifier: HP:0040130
Synonyms: Abnormal serum iron concentration
Parent terms: is a Abnormality of iron homeostasis
Child terms with annotated genes: Elevated circulating iron concentration (14); Decreased circulating iron concentration (8)
